microRNA set: positive regulation of telomerase activity (GO:0051973)
Species: Mus musculus
Database: miEAA, GO Annotations indirect mature

microRNAs (81):
mmu-miR-105, mmu-miR-539-3p, mmu-miR-294-3p, mmu-miR-24-3p, mmu-miR-1981-5p, mmu-miR-291a-3p, mmu-miR-7b-5p, mmu-miR-344d-3p, mmu-miR-449a-5p, mmu-miR-362-3p, mmu-miR-204-5p, mmu-miR-155-5p, mmu-miR-185-5p, mmu-miR-3470b, mmu-miR-466a-3p, mmu-miR-467f, mmu-miR-203-5p, mmu-miR-3087-3p, mmu-miR-3110-5p, mmu-miR-694, mmu-miR-1224-5p, mmu-miR-1a-3p, mmu-miR-17-5p, mmu-miR-3071-5p, mmu-miR-335-3p,
mmu-miR-378a-3p, mmu-miR-680, mmu-miR-5125, mmu-miR-149-5p, mmu-miR-329-3p, mmu-miR-302b-3p, mmu-miR-451a, mmu-miR-122-5p, mmu-miR-466e-3p, mmu-miR-145a-5p, mmu-miR-297b-3p, mmu-miR-690, mmu-miR-340-5p, mmu-miR-7a-5p, mmu-miR-1971, mmu-miR-10b-5p, mmu-miR-3470a, mmu-miR-200a-3p, mmu-miR-467g, mmu-miR-709, mmu-miR-466q, mmu-miR-200c-3p, mmu-miR-125b-5p, mmu-miR-410-3p, mmu-miR-181a-5p,
mmu-miR-19b-3p, mmu-miR-3112-5p, mmu-miR-129-5p, mmu-miR-1197-3p, mmu-miR-295-3p, mmu-miR-324-3p, mmu-miR-369-3p, mmu-miR-466d-3p, mmu-miR-374b-5p, mmu-let-7c-5p, mmu-miR-297a-5p, mmu-miR-669m-3p, mmu-miR-376b-3p, mmu-miR-200b-3p, mmu-miR-150-5p, mmu-miR-136-5p, mmu-miR-10a-5p, mmu-miR-302a-3p, mmu-miR-5127, mmu-miR-9-5p, mmu-miR-5101, mmu-miR-338-5p, mmu-miR-302d-3p, mmu-miR-429-3p, mmu-miR-434-3p,
mmu-miR-344e-3p, mmu-miR-466n-3p, mmu-miR-1896, mmu-miR-669f-3p, mmu-miR-15a-5p, mmu-miR-381-3p
